Organism: Homo sapiens
Source: Orphanet rare diseases and associated genes

Associated genes (1):
- RBMX (RNA binding motif protein X-linked): disease-causing germline mutation(s), PMID:25256757 PMID:34260915

Disease: X-linked intellectual disability, Shashi type
X-linked intellectual disability, Shashi type is characterised by moderate intellectual deficit, obesity, macroorchidism and a characteristic facies (large ears, a prominent lower lip and puffy eyelids). It has been described in nine boys from two families. Transmission is X-linked and the causative gene has been localised to the q21.3-q27 region of the X chromosome.
Identifier: ORPHA:85286
Parent terms: is a Multiple congenital anomalies/dysmorphic syndrome-intellectual disability; is a Genetic multiple congenital anomalies/dysmorphic syndrome-intellectual disability
